Organism: Homo sapiens
Source: Probes & Drugs

Targets (5):
- CCNA1 (cyclin A1): biochemical pActivity 4.8
- CCNA2 (cyclin A2): biochemical pActivity 4.8
- CCNB1 (cyclin B1): biochemical pActivity 5.22
- CDK1 (cyclin dependent kinase 1): biochemical pActivity 5.22
- CDK2 (cyclin dependent kinase 2): biochemical pActivity 4.8

Compound: PD182763
